GO term: alpha-glucoside transport
Species: Saccharomyces cerevisiae S288C
Database: Gene Ontology annotations
Description: The directed movement of alpha-glucosides into, out of or within a cell, or between cells, by means of some agent such as a transporter or pore. Alpha-glucosides are glycosides in which the sugar group is a glucose residue, and the anomeric carbon of the bond is in an alpha configuration.
Identifier: GO:0000017
Parent terms: is a glucoside transport
Aspect: biological process
Evidence codes: IDA direct assay; ISS sequence or structural similarity

Genes annotated directly (4):
- MAL11 (alpha-glucoside permease): involved in, IDA PMID:12210897
- MAL31 (maltose permease): involved in, ISS PMID:18179544
- MPH2 (alpha-glucoside permease): involved in, IDA PMID:12210897
- MPH3 (alpha-glucoside permease): involved in, IDA PMID:12210897
